congenital nystagmus 6
Homo sapiens, Rat Genome Database disease ontology annotations

A congenital nystagmus that has material basis in hemizygous of homoxygous mutation in the GPR143 gene on chromosome Xp22.2.

Identifier: DOID:0111795
Synonyms: congenital nystagmus 6, X-linked; NYS6
Parent terms: is a congenital nystagmus
Evidence codes: IAGP association of genotype and phenotype

Genes annotated directly (1):
- GPR143 (G protein-coupled receptor 143): IAGP from ClinVar; IAGP from OMIM; IAGP from ClinVar PMID:15965158; 2 more
